G protein activity
Bos taurus, Gene Ontology annotations

A molecular function regulator that cycles between active GTP-bound and inactive GDP-bound states. In its active state, binds to a variety of effector proteins to regulate cellular processes. Intrinsic GTPase activity returns the G protein to its GDP-bound state. The return to the GDP-bound state can be accelerated by the action of a GTPase-activating protein (GAP).

Identifier: GO:0003925
Synonyms: signaling G protein activity
Parent terms: is a GTPase activity; is a molecular function regulator activity
Aspect: molecular function
Evidence codes: IBA biological aspect of ancestor; IDA direct assay; IEA electronic annotation; IMP mutant phenotype; ISS sequence or structural similarity

Genes annotated directly (9):
- GNA12 (G protein subunit alpha 12): enables, IBA; IEA
- GNAT2 (G protein subunit alpha transducin 2): enables, IBA; IEA
- GNAT1 (G protein subunit alpha transducin 1): enables, IMP PMID:16469737; IDA PMID:31300275; IMP PMID:33007200; IBA
- ADRB3 (adrenoceptor beta 3): enables, ISS
- RAB3C (RAB3C, member RAS oncogene family): enables, IDA PMID:35871249; IEA
- GNAI1 (G protein subunit alpha i1): enables, IEA; IBA
- GNAS (GNAS complex locus): enables, IEA; IBA
- GNA11 (G protein subunit alpha 11): enables, IBA; IEA
- RAB7B (RAB7B, member RAS oncogene family): enables, ISS

Genes annotated directly: enables, IEA; ISS (19):
- RAB25 (RAB25, member RAS oncogene family)
- RAB39B (RAB39B, member RAS oncogene family)
- RAB1B (RAB1B, member RAS oncogene family)
- RAB13 (RAB13, member RAS oncogene family)
- RAB5C (RAB5C, member RAS oncogene family)
- SAR1B (secretion associated Ras related GTPase 1B)
- RAB11B (RAB11B, member RAS oncogene family)
- SAR1A (secretion associated Ras related GTPase 1A)
- RAB5A (RAB5A, member RAS oncogene family)
- RAB3A (RAB3A, member RAS oncogene family)
- RAB28 (RAB28, member RAS oncogene family)
- RAB8A (RAB8A, member RAS oncogene family)
- RAB18 (RAB18, member RAS oncogene family)
- RAB21 (RAB21, member RAS oncogene family)
- RAB30 (RAB30, member RAS oncogene family)
- RAB26 (RAB26, member RAS oncogene family)
- RAB3B (RAB3B, member RAS oncogene family)
- RAB4A (RAB4A, member RAS oncogene family)
- RAB27B (RAB27B, member RAS oncogene family)

Genes annotated directly: enables, IEA (92):
- LOC616304 (ras-related protein Rab-18-like)
- ERAS (ES cell expressed Ras)
- RASL12 (RAS like family 12)
- RAB44 (RAB44, member RAS oncogene family)
- LOC132344293 (ras-related protein Rab-11A-like)
- RAC2 (Rac family small GTPase 2)
- RABL3 (RAB, member of RAS oncogene family like 3)
- RHOG2 (RHOG family member 2)
- RAB14 (RAB14, member RAS oncogene family)
- CRACR2A (calcium release activated channel regulator 2A)
- RAB12 (RAB12, member RAS oncogene family)
- HRAS (HRas proto-oncogene, GTPase)
- RAC1 (Rac family small GTPase 1)
- RND3 (Rho family GTPase 3)
- RAB22A (RAB22A, member RAS oncogene family)
- RAB40B (RAB40B, member RAS oncogene family)
- IFT27 (intraflagellar transport 27)
- ARF1 (ADP ribosylation factor 1)
- RAB31 (RAB31, member RAS oncogene family)
- RAB9A (RAB9A, member RAS oncogene family)
- KRAS (KRAS proto-oncogene, GTPase)
- RHOU (ras homolog family member U)
- RHOJ (ras homolog family member J)
- RAP2C (RAP2C, member of RAS oncogene family)
- RAB4B (RAB4B, member RAS oncogene family)
- RASL11A (RAS like family 11 member A)
- RAB1A (RAB1A, member RAS oncogene family)
- RAB5B (RAB5B, member RAS oncogene family)
- RAB15 (RAB15, member RAS oncogene family)
- RAP2B (RAP2B, member of RAS oncogene family)
- A0AAA9SGM6
- RAB33A (RAB33A, member RAS oncogene family)
- RAB27A (RAB27A, member RAS oncogene family)
- RAB36 (RAB36, member RAS oncogene family)
- RALB (RAS like proto-oncogene B)
- RAB38 (RAB38, member RAS oncogene family)
- RHOV (ras homolog family member V)
- RIT1 (Ras like without CAAX 1)
- RAB6A (RAB6A, member RAS oncogene family)
- CDC42 (cell division cycle 42)
- RHOG (ras homolog family member G)
- RAB24 (RAB24, member RAS oncogene family)
- RAB19 (RAB19, member RAS oncogene family)
- GNAQ (G protein subunit alpha q)
- RHOB (ras homolog family member B)
- RAB6B (RAB6B, member RAS oncogene family)
- RHOH (ras homolog family member H)
- G3MYK6
- A0A3Q1NCE9
- RERG (RAS like estrogen regulated growth inhibitor)
- RAB7A (RAB7A, member RAS oncogene family)
- RHOA (ras homolog family member A)
- RAC3 (Rac family small GTPase 3)
- RAB29 (RAB29, member RAS oncogene family)
- RAP1B (RAP1B, member of RAS oncogene family)
- RAB9B (RAB9B, member RAS oncogene family)
- RAB35 (RAB35, member RAS oncogene family)
- RND2 (Rho family GTPase 2)
- RHOQ (ras homolog family member Q)
- RAP1A (RAP1A, member of RAS oncogene family)
- RAP2A (RAP2A, member of RAS oncogene family)
- LOC613985 (rho-related BTB domain-containing protein 2-like)
- RABL2B (RAB, member of RAS oncogene family like 2B)
- RAB8B (RAB8B, member RAS oncogene family)
- RASEF (RAS and EF-hand domain containing)
- RAB2A (RAB2A, member RAS oncogene family)
- RAB20 (RAB20, member RAS oncogene family)
- NRAS (NRAS proto-oncogene, GTPase)
- RND1 (Rho family GTPase 1)
- RHOBTB2 (Rho-related BTB domain containing 2)
- RAB39A (RAB39A, member RAS oncogene family)
- RHOC (ras homolog family member C)
- RHOF (ras homolog family member F, filopodia associated)
- RAB42 (RAB42, member RAS oncogene family)
- RAB37 (RAB37, member RAS oncogene family)
- RAB32 (RAB32, member RAS oncogene family)
- RAB11A (RAB11A, member RAS oncogene family)
- RASL11B (RAS like family 11 member B)
- RAB34 (RAB34, member RAS oncogene family)
- RAB23 (RAB23, member RAS oncogene family)
- ARF6 (ADP ribosylation factor 6)
- RHOBTB1 (Rho related BTB domain containing 1)
- RAB17 (RAB17, member RAS oncogene family)
- ARL8B (ADP ribosylation factor like GTPase 8B)
- RALA (RAS like proto-oncogene A)
- RABL6 (RAB, member RAS oncogene family like 6)
- RHOD (ras homolog family member D)
- RAB10 (RAB10, member RAS oncogene family)
- RAB33B (RAB33B, member RAS oncogene family)
- LOC789148 (ras-related protein Rap-1b)
- RASL10A (RAS like family 10 member A)
- RERGL (RERG like)

Genes annotated directly: enables, IBA (17):
A0A3Q1N9C3, GNA13, GNA14, GNA15, GNAL, GNAO1, GNAT3, GNG11, GNG12, GNG14, GNG2, GNG3, GNG5, GNG7, GNG8, GNGT1, GNGT2
